Relations of Homo sapiens KLHDC8A in MSigDB transcription factor motif sets, through Pathway Commons

KLHDC8A has its expression controlled by HNF1A; LEF1; TCF12; TCF4.